Compound: Permethrin
Species: Homo sapiens
Database: DSigDB
Evidence: PubChem bioassay activity

Targets (2):
- ATM (ATM serine/threonine kinase): Potency 39.8107 uM
- GMNN (geminin DNA replication inhibitor): Potency 0.0052 uM
